microRNA set: GO0052843 inositol 1 diphosphate 2 3 4 5 6 pentakisphosphate diphosphatase activity
Species: Homo sapiens
Database: miEAA, miRWalk GO mature

microRNAs (5):
hsa-miR-16-5p, hsa-miR-766-3p, hsa-miR-30c-5p, hsa-let-7a-5p, hsa-let-7f-5p
